Dendritic cells, Ovary
Homo sapiens, singleCellBase

Papers: Single-cell transcriptional profiling identifies a cluster of potential metastasis-associated UBE2C+ cells in immature ovarian teratoma | A single-cell landscape of high-grade serous ovarian cancer
Tissue: Ovary

Markers, PMID 32505346 (3):
- CD1C (CD1c molecule)
- CD1E (CD1e molecule)
- CLEC10A (C-type lectin domain containing 10A)

Markers, PMID 32572264 (4):
- CCR7 (C-C motif chemokine receptor 7)
- CD1C (CD1c molecule)
- CD1E (CD1e molecule)
- CD83 (CD83 molecule)
